Organism: Homo sapiens
Source: DisGeNET, all sources
Class: Disease or Syndrome

Score 0.3 or more (1):
- TBX19 (T-box transcription factor 19)

Score 0.1 to 0.3 (7):
- POMC (proopiomelanocortin)
- LHX3 (LIM homeobox 3)
- GLI3 (GLI family zinc finger 3)
- MEN1 (menin 1)
- TP53 (tumor protein p53)
- AIP (AHR interacting HSP90 co-chaperone)
- CDH23 (cadherin related 23)

Score below 0.1, mostly text-mined (16):
GH1, PRL, PROP1, LHX4, BRD2, HESX1, CRH, POU1F1, CETP, GHRHR, IGHD, NFKB2, OTX2, SOD1, SOX2, CHD7

Disease: Adrenocorticotropic hormone (ACTH) deficiency (disorder)
UMLS: C0342388
